Organism: Homo sapiens
Source: Harmonizome dataset TISSUES Text-mining Tissue Protein Expression Evidence Scores
Set type: tissue
Association: protein-tissue associations from automated text-mining of biomedical literature
Measurement: association by text-mining

Genes (104):
ACAN MMP13 ADAMTS5 ZBTB38 ADAM15 TST HS6ST3 ADAMTS3 USHBP1 ADAMTS4 COL2A1 ADAMTS16 DAP3 DDR2 MMP3 HS6ST2 SOX9 BGN HS6ST1 LOXL4 GDF1 GAGE12F TNFRSF10C IL1B CUL2
DCN GDF7 ADAM23 YWHAG DDIT3 SULF2 CDC27 RND1 JAK2 GPLD1 GAGE12I MBOAT4 MMP1 ADAM22 TICAM2 NUCB2 CITED2 SULF1 OSM LOXL2 GDF6 FZD7 MAPK8 EIF2S1 TNFRSF10A
GDF5 MATN1 OR10A4 COL10A1 LOXL1 SMAD6 JUN SOX5 IGF1 SOX6 LPAR2 IL9 MAPK11 AKT3 ADAM12 ADAMTS1 IL1A SACS RARRES2 GRIN2D BMP1 MARK3 ATF2 HDAC6 LEP
SOCS3 DNAJB1 FZD1 RACK1 CSK PEBP1 SOCS1 CDH11 BMP7 HCK DAD1 TIMP1 COL6A1 MCRIP2 FGF21 MMP25 BCL2L1 KAT2B SERPINE2 TGFB1 ZHX2 GFER MMP9 CRHR2 MAPK14
CASP3 TNF CTSB GJA1

Set: chondrocyte cell line
